Organism: Homo sapiens
Source: Harmonizome dataset GO Biological Process Annotations
Set type: biological process
Association: gene-biological process associations from curated gene annotations
Measurement: association by literature curation

Genes (7):
- LDB1 (LIM domain binding 1)
- STAT5B (signal transducer and activator of transcription 5B)
- HOXA5 (homeobox A5)
- STAT5A (signal transducer and activator of transcription 5A)
- KLF13 (KLF transcription factor 13)
- LMO2 (LIM domain only 2)
- MAFB (MAF bZIP transcription factor B)

Gene set: negative regulation of erythrocyte differentiation
Any process that stops, prevents, or reduces the frequency, rate or extent of erythrocyte differentiation. (Gene Ontology, GO_0045647)
Link: http://amigo.geneontology.org/amigo/term/GO:0045647
